Phenotype: increased protein phosphorylation during cellular response to hydrogen peroxide
Species: Schizosaccharomyces pombe
Database: PomBase single-locus phenotype annotations
Description: A cellular process phenotype observed in the vegetative growth phase of the life cycle in which the phosphorylation of one or more specific proteins, or of specific protein sites, occurs to a greater extent than normal during a cellular response to hydrogen peroxide.
Identifier: FYPO:0004333
Synonyms: increased protein phosphorylation during cellular response to H2O2; increased protein phosphorylation during cellular response to hydrogen peroxide during vegetative growth
Parent terms: is a increased protein phosphorylation during vegetative growth

Genes whose perturbation gives this phenotype (7):
- pin1 (peptidyl-prolyl cis-trans isomerase Pin1): pin1delta (deletion, Western blot assay) PMID:33410907
- ptc4 (mitochondrial serine/threonine protein phosphatase PP2C catalytic subunit Ptc4): ptc4delta (deletion, Western blot assay) PMID:22139357; ptc4-R8A,R10A,R27A (amino_acid_mutation, Not assayed or wild type, Western blot assay) PMID:22139357; ptc4-deltaN1-28 (partial_amino_acid_deletion, Not assayed or wild type, Western blot assay) PMID:22139357
- pyp1 (protein tyrosine phosphatase Pyp1): pyp1delta (deletion, Western blot assay) PMID:22139357
- pyp2 (protein tyrosine phosphatase Pyp2): pyp2delta (deletion, Western blot assay) PMID:22139357
- sty1 (mitogen-activated protein kinase Sty1): spc1-M13 (unknown, Not assayed or wild type, Western blot assay) PMID:16278445; sty1-1 (unknown, Not assayed or wild type, Western blot assay) PMID:16278445
- tor2 (TORC1 serine/threonine protein kinase Tor2): tor2-L1310P (amino_acid_mutation, Not assayed or wild type, Western blot assay) PMID:20144990
- wis1 (mitogen-activated protein kinase kinase Wis1): wis1-C458S (amino_acid_mutation, Not assayed or wild type, gel electrophoresis) PMID:31932483; wis1delta (deletion, Western blot assay) PMID:16278445
